# hsa-miR-1244

Organism: Homo sapiens
Source: Enrichr library TargetScan microRNA 2017
Set type: predicted targets of a microRNA
Resource: http://www.targetscan.org/

Genes (1766):
AAK1, AASDHPPT, ABCC9, ABCD2, ABHD2, ABHD3, ABITRAM, ABL2, ABRA, ACBD3, ACBD5, ACER2, ACLY, ACOX1, ACVR1C, ACVR2A, ACVR2B, ADAM22, ADAMTS19, ADAMTS3, ADAMTS5, ADAMTSL1, ADAMTSL5, ADD3, ADGRG6,
ADGRL4, ADIPOQ, ADNP2, ADO, ADRB1, AFF1, AGAP2, AGBL3, AGFG1, AGGF1, AGL, AGPAT3, AGPS, AGTR1, AHCYL2, AK3, ALDH8A1, ALG10B, ALG14, ALKBH8, ALOX12, AMACR, AMER1, AMN1, AMOT,
AMZ2, ANAPC11, ANAPC13, ANGPT1, ANGPTL1, ANGPTL3, ANK2, ANKDD1A, ANKRD13A, ANKRD13C, ANKRD17, ANKRD28, ANKRD33B, ANKRD40, ANKRD44, ANKRD45, ANKRD52, ANKRD6, ANO5, ANTXR2, ANXA3, AOX1, AP1G1, AP3S2, AP4S1,
APEX1, APLF, APRG1, AQP4, ARB2A, ARHGAP20, ARHGAP21, ARHGEF10L, ARHGEF26, ARHGEF3, ARHGEF7, ARID4B, ARK2N, ARL1, ARL14, ARL17A, ARL4A, ARL4C, ARL5B, ARL6IP1, ARMC8, ARNT2, ARPIN-AP3S2, ARPP19, ARSA,
ARSB, ASAP2, ASB3, ASH2L, ASTN2, ATAD1, ATF7, ATG12, ATG16L1, ATM, ATMIN, ATOSA, ATP10B, ATP1B4, ATP4B, ATP5MC3, ATP5PB, ATP6V0A2, ATP8A1, ATP8B1, ATXN1, ATXN1L, ATXN3L, ATXN7, AWAT2,
B3GNT2, B4GALT6, BACE1, BAZ2A, BBX, BCAN, BCAP29, BCAR3, BCAT1, BCL6, BCL7A, BCLAF1, BCLAF3, BDP1, BEND2, BEND4, BIRC6, BLTP3A, BORA, BPIFC, BRAP, BRD4, BRIP1, BRWD1, BRWD3,
BTN1A1, BTN3A1, BTNL3, BTRC, C10orf53, C10orf88, C12orf60, C16orf82, C18orf54, C1orf21, C21orf91, C3CER1, C3orf52, C3orf70, C6orf132, C9, C9orf57, C9orf72, CA5B, CACNB4, CACUL1, CADM3, CADPS, CADPS2, CALB1,
CALCRL, CALM1, CALN1, CALU, CAMK4, CANX, CAPRIN1, CARF, CASK, CASP12, CBFB, CBL, CBR1, CBX5, CBY1, CC2D1B, CC2D2B, CCDC144A, CCDC146, CCDC170, CCDC175, CCDC198, CCDC3, CCDC43, CCDC50,
CCDC6, CCDC88C, CCNE2, CCNG2, CCNY, CCPG1, CCR1, CCR5, CCSAP, CCSER1, CCT6B, CD151, CD1C, CD1D, CD28, CD300LG, CD47, CD84, CDC14A, CDC34, CDC42EP3, CDC42SE2, CDC50A, CDC73, CDCP2,
CDH2, CDH6, CDHR1, CDK1, CDK13, CDK17, CDKL2, CDON, CDPF1, CDR2, CDS2, CECR2, CELF1, CELSR1, CEP126, CEP15, CEP44, CEP55, CEP63, CEP85, CEP85L, CEP97, CERS3, CFAP300, CFAP418,
CFAP44, CFAP97, CFHR3, CFLAR, CHL1, CHMP5, CHORDC1, CHRNA3, CHSY3, CHUK, CHURC1-FNTB, CILK1, CIP2A, CISD2, CLASP2, CLCN3, CLDN11, CLEC2D, CLEC5A, CLTC, CLVS1, CLXN, CNEP1R1, CNIH2, CNKSR3,
CNNM1, CNOT1, CNOT6, CNOT6L, CNOT7, CNPY1, CNTLN, CNTN1, CNTN4, CNTNAP2, CNTNAP5, COBL, COBLL1, COG5, COG7, COL12A1, COL19A1, COL21A1, COL4A1, COL6A6, COMMD2, COPS2, CPD, CPEB1, CPEB3,
CPLANE1, CPM, CPSF2, CPXCR1, CRBN, CREB5, CREBBP, CREBRF, CREBZF, CRIM1, CRIPTO, CRK, CRTC1, CSNK1A1, CSPP1, CSRP2, CTAGE1, CTCFL, CTNND1, CTPS2, CTSC, CTSO, CTTNBP2NL, CTXN2, CUL4B,
CUL5, CUX1, CXCL12, CXCL16, CXorf38, CYB5A, CYB5B, CYBB, CYP11B1, CYP1B1, CYP20A1, CYP26B1, CYP4X1, CYP7B1, CYRIA, CYSLTR2, DAG1, DAPK1, DAPP1, DARS1, DBF4B, DBR1, DCAF10, DCAF12L2, DCAF16,
DCAF17, DCAF8, DCBLD2, DCC, DCK, DCLK1, DCLK3, DCP1A, DCTN5, DCUN1D4, DCUN1D5, DCX, DDHD1, DDX21, DDX51, DDX60, DENND10, DENND1B, DENND4C, DENND5B, DENND6A, DET1, DGKE, DHFR, DIABLO,
DIMT1, DIO2, DIP2B, DIPK2A, DIS3, DISC1, DIXDC1, DKK3, DLGAP2, DLL4, DMD, DNAJA4, DNAJB4, DNAJC15, DNAJC18, DNAJC3, DNAJC6, DNAL1, DNM3, DNMT3A, DOK5, DORIP1, DPF3, DPH3, DPPA4,
DPY19L3, DPY19L4, DPYD, DSC1, DSCC1, DSEL, DSN1, DTNA, DYNAP, DYNC1I1, DZIP3, E2F3, EBF1, EBF2, EBLN2, ECHDC1, ECT2L, EDA, EDDM3A, EDEM3, EEA1, EEF1E1, EEIG2, EFCAB11, EFCAB13,
EFCAB14, EFCAB3, EFHD2, EFR3A, EHF, EID1, EIF1, EIF1AX, EIF2A, EIF2S3, EIF3J, EIF4E3, EIF4EBP2, EIF5, ELAC1, ELAPOR2, ELF2, ELL2, ELMOD2, ELOVL2, EMB, EMC1, EMC7, EMCN, EML1,
EML4, ENAM, ENOPH1, ENTPD1, ENTPD7, EPHA3, EPHA5, EPM2AIP1, EPPIN-WFDC6, ERAP1, ERBB4, ERBIN, ERCC4, ERLIN2, ERP44, ESR1, ESYT3, ETS1, ETV5, EVI5, EXD2, EXOC1, EXOC4, EYA1, F11R,
F8, FAABTP, FABP3, FAM107B, FAM110B, FAM110C, FAM111A, FAM120A, FAM133A, FAM168A, FAM169A, FAM180A, FAM199X, FAM20B, FAM218A, FAM53B, FAM76B, FAS, FAT1, FAXDC2, FBXL20, FBXO11, FBXO22, FBXO25, FBXO28,
FBXO45, FBXW11, FBXW2, FDX1, FECH, FERMT2, FGF7, FGFBP2, FGFR1OP2, FHIP2A, FKBP7, FKBP9, FKTN, FLRT2, FLT4, FMN1, FMNL2, FMO2, FMR1, FNDC3B, FNTB, FOS, FOXJ1, FOXM1, FOXN3,
FOXO3, FOXP1, FOXP3, FPR2, FREM2, FSCN3, FUT9, FXR1, FZD3, FZD4, G3BP2, G6PC1, GAB1, GABRA4, GABRB3, GABRE, GALK2, GALNT13, GALNT3, GALNT7, GARIN2, GARRE1, GARS1, GAS7, GASK1B,
GATC, GBP4, GCC1, GCLM, GCNT2, GCSH, GDF9, GDPD4, GET1, GFPT1, GFRA1, GFRA3, GGA2, GGT5, GIMAP2, GIPC2, GIT2, GJA3, GJB2, GK5, GLI3, GLRA2, GLRA3, GLT8D2, GLUD1,
GLUL, GNA12, GNA13, GNAL, GNG12, GNG4, GNGT1, GNL3L, GNPTAB, GNS, GOLGA1, GPAT3, GPBP1, GPBP1L1, GPC6, GPD1L, GPD2, GPHN, GPM6A, GPR12, GPR137C, GPR160, GPR18, GPR180, GPR37,
GPR75-ASB3, GPR85, GPRIN3, GPX8, GRB10, GRHL3, GRIA1, GRIA4, GRIK2, GRIN2A, GRIN3A, GRK3, GRM5, GTF2H2, GTF2H2C, GTF2H5, GTPBP2, GUCY1A1, GUCY1B1, GUCY2C, GUF1, GZF1, H2AJ, HAPLN1, HAUS3,
HBB, HBS1L, HCFC2, HDAC2, HDAC4, HEATR1, HEBP2, HECTD2, HEMK2, HEPH, HERPUD2, HES2, HGF, HHAT, HHIPL1, HIF3A, HINT3, HLA-DPA1, HLCS, HLTF, HMGA2, HMGCLL1, HMGXB4, HNF1B, HOOK3,
HOXA7, HS2ST1, HSBP1, HSD17B6, HSD3B1, HSF4, HSF5, HSP90AA1, HSPD1, HTR5A, HVCN1, HYAL3, ICA1L, IDS, IFFO2, IFNAR1, IFNLR1, IFT70A, IGDCC3, IGFBP1, IGFLR1, IL13RA1, IL17RD, IL20RB, IL33,
IL33R, ILDR2, IMPA1, IMPG1, IMPG2, INHBC, INIP, INO80D, INPP4B, INSIG2, IPO7, IPO9, IRAK2, IRAK4, IRF2BP2, IRF5, IRGQ, ITGA3, ITGA4, ITGAV, ITGB6, ITGB8, ITM2A, ITPK1, ITPRID2,
ITPRIPL2, IYD, JADE3, JAK2, JAK3, JAM2, JCAD, JOSD1, JRKL, KAT2B, KATNBL1, KCMF1, KCNAB1, KCNE4, KCNH8, KCNIP4, KCNJ13, KCNJ14, KCNMA1, KCNN2, KCTD16, KCTD7, KDM1B, KDM3A, KDM4B,
KDM4E, KDM5A, KHDRBS3, KIAA0040, KIAA0232, KIAA0408, KIAA1217, KIAA1328, KIF1B, KIF3A, KIF4A, KIF5B, KLF12, KLF13, KLF9, KLHL12, KLHL15, KLHL24, KLHL3, KLHL4, KLHL5, KLHL6, KLHL7, KLLN, KMT2D,
KMT5B, KNSTRN, KPNA1, KPNA3, KPNA6, KRT10, KRT12, KRT31, KRT39, KRT4, KRT71, KRTAP1-5, KRTAP13-2, LAGE3, LAMA4, LAMTOR5, LARGE1, LARP4, LARS1, LATS1, LAX1, LAYN, LBH, LCLAT1, LCOR,
LCORL, LDB3, LEPROTL1, LGR4, LGSN, LIFR, LIMS1, LIN28B, LINC03042, LITAF, LIX1, LLGL2, LMLN, LMO3, LMO4, LMOD3, LNPK, LNX1, LOX, LPCAT2, LPCAT3, LPGAT1, LPIN2, LPP, LRATD2,
LRIT3, LRPAP1, LRRC10, LRRC19, LRRC27, LRRC58, LRRC8B, LRRFIP2, LRRTM4, LSAMP, LSM1, LSM12, LY75, LYPD5, LYPLA1, LYRM2, LYSMD3, LZTS3, M6PR, MAB21L3, MACROH2A2, MAEL, MAGEF1, MAGI3, MAGOHB,
MAGT1, MAIP1, MAML1, MAN1A2, MAN2A2, MAN2B1, MAP2, MAP3K2, MAP4, MAP7, MAP9, MAPDA, MAPK4, MAPK8, MAPK9, MAPRE1, MAPRE2, MARCHF1, MARCHF5, MARCHF7, MARVELD2, MAST4, MATN1, MATN3, MAVS,
MB21D2, MBD2, MBNL1, MCCC2, MCFD2, MCM4, MCMDC2, MCPH1, MCTS1, MDFIC, MDGA2, MDM2, MECP2, MED12L, MED31, MEF2A, MEGF11, MEGF9, MEIS2, MFAP3, MFSD6, MFSD8, MGAM, MGAT4A, MID2,
MIF4GD, MINAR1, MIS18A, MKLN1, MLH3, MLLT10, MMAA, MME, MMP2, MMP24, MOB1B, MOB4, MOCS1, MOG, MOSMO, MPEG1, MPHOSPH6, MPL, MPP7, MPPED2, MPV17L, MPZL2, MRAP2, MRFAP1, MRPL19,
MRPL57, MRPS14, MRPS25, MRTFB, MS4A1, MS4A12, MS4A2, MS4A3, MS4A7, MSANTD3, MSANTD3-TMEFF1, MSH4, MSL3, MSTN, MTCH1, MTCL3, MTERF1, MTFR1, MTHFD2L, MTMR7, MTNAP1, MTOR, MTRNR2L6, MTX3, MUC15,
MUC20, MUC7, MUCL1, MXD1, MYBL1, MYCBP, MYLK4, MYOZ2, MYPN, MYSM1, NAA30, NABP1, NACC1, NACC2, NAIP, NANP, NAXD, NCBP1, NCEH1, NCMAP, NCOA4, NCOR1, NDFIP2, NDUFAF4, NEBL,
NECAB1, NEDD4, NELL2, NETO1, NEURL4, NEUROD2, NEUROD4, NEXMIF, NEXN, NFIA, NFIB, NFX1, NHLH2, NHLRC2, NIN, NIPSNAP3A, NKAIN2, NKTR, NLE1, NLRC3, NNT, NOD1, NOL4, NOL6, NOL9,
NOS3, NOVA1, NOX4, NPY1R, NR2C2, NR3C2, NRG3, NRIP1, NRP1, NRXN1, NSD2, NSUN4, NT5C1B, NT5DC3, NTNG1, NTRK2, NUDCD3, NUDT19, NUDT21, NUFIP2, NUMBL, NUP54, NUP98, NUS1, NWD2,
NXPE3, NXT2, ODF2, ODF2L, ODR4, OGFRL1, OLA1, OPN5, OR2H1, OR51D1, OSBP, OSBPL2, OSBPL3, OSGIN2, OSR2, OTUD1, OXTR, P2RX7, PABIR1, PABIR2, PABIR3, PACRGL, PADI1, PAG1, PAICS,
PAIP2B, PAK5, PALD1, PALLD, PALM2AKAP2, PAMR1, PAN3, PANK3, PAPPA, PAPPA2, PAQR3, PAQR8, PARD3B, PARD6B, PARP16, PARP6, PAWR, PBX1, PBX2, PCDH11X, PCDH11Y, PCDH15, PCDH7, PCDHB10, PCGF5,
PCGF6, PCYT1B, PDE10A, PDE2A, PDE4B, PDE4D, PDE6B, PDE6H, PDGFD, PDGFRA, PDIK1L, PDK3, PDLIM5, PDP1, PDZD7, PEAK1, PEG3, PEX2, PGAP1, PHACTR2, PHACTR4, PHAX, PHC3, PHF14, PHF5A,
PHF6, PHKA1, PHKB, PHLPP2, PHYHIPL, PI15, PI4K2B, PICALM, PIGA, PIK3C2A, PIK3C2G, PIK3R1, PIKFYVE, PIP4K2C, PIPOX, PIWIL4, PKHD1L1, PKNOX1, PKP2, PLA1A, PLAA, PLAG1, PLAGL1, PLB1, PLCB1,
PLEK, PLEKHA5, PLEKHS1, PLIN1, PLPP5, PLXDC1, PM20D2, PMAIP1, PMEL, PMPCB, PNPLA3, PNPLA4, POFUT4, POLE3, POLI, POLR2G, POLR3E, PON2, POTEA, POU4F1, PPEF1, PPIP5K1, PPM1A, PPM1E, PPM1L,
PPP1R12B, PPP1R36, PPP1R3A, PPP1R9A, PPP1R9B, PPP2R1B, PPP2R3A, PPP2R5E, PPP3R1, PPTC7, PRDM1, PRICKLE2, PRIMA1, PRKCB, PRKCE, PRKCI, PRKG2, PRLHR, PRLR, PRR14L, PRR27, PRRG1, PRTG, PRUNE2, PSG5,
PSMB2, PSMD5, PSME3IP1, PTAFR, PTBP3, PTCD3, PTEN, PTGR2, PTN, PTPN22, PTPN3, PTPN7, PTPRD, PTPRE, PTPRJ, PTPRN, PTPRR, PVR, PXT1, PXYLP1, QDPR, QKI, RAB10, RAB11FIP1, RAB11FIP2,
RAB18, RAB2A, RAB31, RAB34, RAB3B, RAB3IL1, RAB6A, RAB6C, RAB9A, RABEP1, RAD52, RAD9A, RALGAPB, RANBP3, RAP1B, RAP1GAP2, RAP1GDS1, RAPGEF2, RASA1, RASGRP3, RASL12, RASSF2, RAVER2, RB1CC1, RBAK,
RBBP4, RBBP9, RBL1, RBM12, RBM14, RBM3, RBM43, RBM46, RBM8A, RBMS2, RBMX, RBMXL1, RC3H1, RCBTB1, RCHY1, RD3, RDH11, RDH5, RDX, RECK, REEP3, REPS2, RERE, REV1, RGS18,
RGS21, RGS4, RGS5, RGS7BP, RHBDF2, RHEB, RHOA, RHOBTB1, RIC3, RICTOR, RIGI, RIMKLB, RLIM, RNASEL, RNF112, RNF114, RNF115, RNF14, RNF141, RNF170, RNF186, RNF216, RNF34, RNF38, RNGTT,
ROCK1, RORA, RPAIN, RPL13, RPL27A, RPP14, RPP30, RPRD1A, RPS6KA6, RRAS2, RREB1, RRM1, RRM2B, RRP15, RSBN1, RTKN2, RTN4IP1, RTP1, RUNX1, RUNX1T1, RUNX2, S100A7A, SAA2, SACK1D, SAMD12,
SAMTOR, SAR1B, SASS6, SAT1, SATL1, SAV1, SBNO1, SBSPON, SCD, SCLY, SCN1A, SCN2A, SCN4B, SCN7A, SCN8A, SCNM1, SCUBE3, SCYL2, SDC2, SDHAF2, SDK1, SEC14L3, SEC16B, SEC23A, SEC23IP,
SEC24A, SECISBP2L, SEH1L, SEL1L, SEL1L3, SELE, SELENOT, SEMA3C, SEMA3E, SEMA4F, SENP6, SERBP1, SERPINA10, SERPINB5, SERPINC1, SERPINE1, SERPINE2, SERTAD2, SERTM1, SESTD1, SETD4, SETD7, SF3B3, SFTPB, SGIP1,
SGK2, SGMS1, SGO1, SGTB, SH3GLB1, SH3KBP1, SH3PXD2B, SH3RF1, SH3TC2, SHC4, SHISA9, SIAE, SIAH3, SIK2, SIK3, SIRT5, SIRT7, SIX4, SLA, SLAMF7, SLC12A6, SLC16A6, SLC16A7, SLC16A9, SLC17A2,
SLC17A8, SLC18A2, SLC1A2, SLC20A2, SLC24A1, SLC24A2, SLC25A13, SLC25A4, SLC25A43, SLC26A4, SLC26A7, SLC30A5, SLC30A7, SLC30A8, SLC30A9, SLC35B4, SLC35D1, SLC38A2, SLC39A10, SLC39A8, SLC39A9, SLC44A5, SLC49A4, SLC4A1, SLC4A4,
SLC5A12, SLC5A7, SLC6A15, SLC7A6, SLC9A2, SLC9C2, SLCO3A1, SLFN13, SLITRK4, SLITRK5, SMAD2, SMAD7, SMARCC2, SMC1A, SMG1, SMIM8, SMR3A, SMR3B, SMURF2, SNAP29, SNCA, SNRK, SNRNP27, SNRNP48, SNX16,
SNX18, SNX30, SOCS4, SOCS5, SORCS1, SORL1, SOX21, SOX9, SPATA13, SPATA18, SPATA6, SPEF2, SPG7, SPOCK1, SPRED1, SPRY3, SPRYD4, SPTLC2, SPTSSA, SPTY2D1, SRD5A3, SRP14, SRP19, SRP72, SRSF10,
SSBP2, SSR1, SSTR2, SSX2IP, ST8SIA1, ST8SIA3, ST8SIA4, STAM, STAMBP, STAT3, STATH, STC2, STK38, STK38L, STK4, STOM, STRN, STX11, STX12, STX3, STX6, STXBP5, STYK1, SUMO2, SUMO4,
SURF4, SVIP, SYNJ1, SYNPO2, SYT15, SYT16, SYTL2, TAF2, TAFA1, TANC1, TAOK1, TAPBPL, TASOR, TAX1BP1, TBC1D12, TBC1D14, TBC1D2B, TBL1XR1, TBL2, TBX19, TBX22, TCAIM, TCEANC, TCEANC2, TCF24,
TDG, TDRD6, TDRKH, TENM1, TENT4A, TENT4B, TENT5D, TESMIN, TEX15, TFAM, TFB1M, TFEC, TFRC, TGFB2, TGFBR2, TGIF2, THAP10, THAP2, THAP6, THBS2, THNSL1, THUMPD3, TIGAR, TIMP3, TIPE2,
TKTL1, TLCD2, TLE1, TLK2, TLL1, TM2D2, TM7SF3, TMCC1, TMED10, TMED5, TMEFF1, TMEM106B, TMEM107, TMEM119, TMEM132E, TMEM135, TMEM144, TMEM154, TMEM161B, TMEM167A, TMEM181, TMEM183A, TMEM183BP, TMEM184C, TMEM200B,
TMEM215, TMEM220, TMEM229B, TMEM25, TMEM33, TMEM35A, TMEM38B, TMEM41B, TMEM43, TMEM52B, TMEM87A, TMPO, TMPRSS11E, TMSB4X, TMSB4XP8, TMTC2, TMX3, TMX4, TNFSF11, TNIK, TNKS, TNPO1, TNRC6B, TNRC6C, TNS3,
TOR1AIP1, TOR1AIP2, TOX, TP63, TPD52, TPD52L1, TPM3, TPPP, TRA2B, TRAF3, TRAT1, TREML4, TRHDE, TRIB1, TRIM13, TRIM2, TRIM33, TRIM36, TRIM4, TRIM50, TRIM59, TRIM71, TRIM9, TRMT5, TRMT9B,
TRPM6, TRPM8, TRPS1, TSC1, TSC22D1, TSGA10, TSLIG3A, TSPAN14, TSPAN2, TTC14, TTC19, TTC22, TTC33, TTF1, TTLL1, TTPAL, TTYH3, TUT7, TVP23B, TVP23C, TXLNA, TXLNG, TYW1, TYW1B, U2SURP,
UBA5, UBA52, UBAP1, UBE2K, UBE2Q1, UBE2R2, UBE2V2, UBE3A, UBE4A, UBL3, UBN2, UBP1, UBR2, UBR3, UBR5, UBTD2, UCK2, UFSP2, UHRF2, UMPS, UPK1B, UQCC6, UQCRB, USH2A, USP12,
USP15, USP25, USP31, USP37, USP44, USP51, USP53, USP54, USP6NL, USP8, USP9X, UTP14C, UTP25, VANGL1, VAPA, VAPB, VBP1, VCF2, VCPIP1, VGLL2, VGLL3, VLDLR, VMA21, VN1R1, VPS13C,
VPS26A, VPS36, VSIG1, WASL, WDFY2, WDFY3, WDHD1, WDR20, WDR33, WDR36, WDR7, WDR76, WNK1, WNT8A, WWC2, XDH, XIAP, XKR4, XKR5, XPA, XPO5, XYLT2, YAF2, YAP1, YES1,
YIPF4, YIPF5, YIPF6, YPEL5, YTHDF1, YWHAZ, ZBED10P, ZBTB1, ZBTB18, ZBTB21, ZBTB33, ZBTB38, ZBTB41, ZBTB46, ZBTB49, ZC3H12C, ZC3HAV1L, ZCRB1, ZDHHC17, ZDHHC20, ZDHHC21, ZDHHC3, ZEB2, ZFAND1, ZFP37,
ZFP69, ZFP90, ZFR, ZFYVE16, ZFYVE26, ZHX1, ZHX2, ZKSCAN8, ZMAT3, ZMYM2, ZMYM5, ZMYM6, ZMYND11, ZNF10, ZNF100, ZNF117, ZNF174, ZNF180, ZNF208, ZNF212, ZNF22, ZNF225, ZNF227, ZNF229, ZNF230,
ZNF24, ZNF248, ZNF250, ZNF251, ZNF260, ZNF268, ZNF322, ZNF33B, ZNF341, ZNF37A, ZNF423, ZNF441, ZNF445, ZNF510, ZNF518A, ZNF529, ZNF532, ZNF554, ZNF605, ZNF609, ZNF615, ZNF621, ZNF652, ZNF654, ZNF662,
ZNF664, ZNF670, ZNF676, ZNF682, ZNF71, ZNF770, ZNF805, ZNF81, ZNF829, ZNF85, ZNF850, ZNHIT6, ZPLD1, ZSCAN22, ZSCAN30, ZSCAN32
